# tht

Organism: Homo sapiens
Source: Harmonizome dataset GeneRIF Biological Term Annotations
Set type: biological term
Association: gene-biological term associations from literature-supported statements describing functions of genes
Measurement: association by literature curation

Genes (10):
- TIMP1 (TIMP metallopeptidase inhibitor 1)
- MMP1 (matrix metallopeptidase 1)
- COL1A1 (collagen type I alpha 1 chain)
- CSTB (cystatin B)
- AKT1 (AKT serine/threonine kinase 1)
- TSG101 (tumor susceptibility 101)
- ELN (elastin)
- CUL5 (cullin 5)
- FN1 (fibronectin 1)
- CSTA (cystatin A)
